Organism: Danio rerio
Source: Alliance of Genome Resources curated wild-type expression
Aspect: zebrafish anatomy

Genes expressed here (4):
- apoeb (apolipoprotein Eb): (Larval:Protruding-mouth, RNA in situ) PMID:27751705
- cebp1 (CCAAT/enhancer binding protein (C/EBP) 1): (Segmentation:20-25 somites, RNA in situ) PMID:27268086; (Segmentation:26+ somites, RNA in situ) PMID:22493295; 1 more
- lyz (lysozyme): (Larval:Day 4, RNA in situ) PMID:32275659
- mpx (myeloid-specific peroxidase): (Pharyngula:Prim-25, RNA in situ) PMID:27268086; (Pharyngula:Prim-5, RNA in situ) PMID:33806930

Structure: neutrophil progenitor cell
A progenitor cell of the neutrophil lineage.
Identifier: ZFA:0009352
Parent terms: is a myeloid lineage restricted progenitor cell
